Disease: Helsmoortel-Van Der Aa syndrome
Species: Mus musculus
Database: Rat Genome Database disease ontology annotations
Description: An autosomal dominant intellectual developmental disorder that has material basis in an autosomal dominant mutation of the ADNP gene on chromosome 20q13.13.
Identifier: DOID:0070058
Synonyms: ADNP-RELATED CONDITION; ADNP-RELATED DISORDERS; ADNP-RELATED MULTIPLE CONGENITAL ANOMALIES - INTELLECTUAL DISABILITY - AUTISM SPECTRUM DISORDER; ADNP-related syndromic intellectual disability-autism spectrum disorder; ADNP syndrome; autosomal dominant mental retardation 28
Parent terms: is a autosomal dominant intellectual developmental disorder
Evidence codes: IAGP association of genotype and phenotype; ISO sequence orthology

Genes annotated directly (1):
- Adnp (activity-dependent neuroprotective protein): IAGP from MouseDO; ISO from OMIM; ISO from ClinVar PMID:24531329
